PRDM6 (PR/SET domain 6)
Homo sapiens, ChEA3, GTEx co-expression library

Content: the 300 genes whose expression follows the factor's most closely across GTEx samples

Co-expressed genes (300):
FBLIM1, MRAP2, SUSD5, ITGA8, PRKG1, TBXA2R, MFGE8, SLC25A34-AS1, COL14A1, BGN, CASC18, CRISPLD1, FRZB, FOXC1, LTBP1, LINC02398, CPXM2, NXPH3, PLS3, OGN, FOXC2, C1QTNF2, FLNA, PKD2, ITGA10,
ITGA11, PPP1R14A, COL21A1, PCDH7, CDH13, LDOC1, ADAMTSL3, IGFBP7, MYH10, HAUS7, LTBP2, NOX4, COL8A2, MSC-AS1, ANTXR1, WWP2, OMD, HMCN1, CALHM5, SMOC2, DACT3, TMEM47, MYO1D, WTIP, MYH9,
FMOD, EFEMP1, ST6GAL2, NTF3, FBLN5, TPH1, KCNK15, KCNA5, PTGIS, C1QTNF7, TWSG1, ITGB5, CPED1, ASPN, AEBP1, TAGLN, CCDC102A, CNTN4, LOXL1-AS1, GDF7, METTL24, STK38L, PDE5A, PRDM16, ADRA2C,
EXT1, LGR6, LINC00670, SOD3, LDLRAD2, CD151, LINC01449, PCDHB11, ACTA2, CAVIN3, KCNK17, CSPG4, PCDHB7, FOXS1, SULF1, SPEG, LINC02269, MAN2B2, OSR1, ARHGEF17, RASSF3, IRAG1, HCCAT5, KCTD10, VCAN,
MGP, C1orf54, LTBP3, RRAS, MSRB3, PMEPA1, LINC00310, PXDC1, PCDHB9, MFAP4, SOST, GGTA1P, TLN1, FILIP1L, COL18A1, DSTN, ZNF362, SCARF2, MYOCD, NAV2, GLT8D2, IGFBPL1, HTR1B, GABRR1, LINC01600,
CSRP2, ZFHX3, NTRK3, JAK2, MARVELD1, MCAM, NPR1, MIR497HG, PCDHB6, PCDHB10, GULP1, FOXL1, LMOD1, ATL3, ADAMTS10, EOGT, HEY2, ELN, RASL12, LDLRAD4-AS1, TNS1, CHSY3, RGS5, USP35, CLIC4,
RNF180, ESD, TMEM92-AS1, TNFRSF11B, PID1, RSU1, TBX18, ZNF385D, STAC, SERTAD4-AS1, PRELP, PDGFC, GEM, CASP12, YAP1, GLIS2, HAPLN3, CCDC3, ECM2, GLIPR1, AMIGO2, BMPR1A, THRB, CTPS1, C1QTNF8,
SH3BGRL, FGF13-AS1, PLD5, ADRA1B, STIMATE, SCUBE3, ACTN1, SMIM10, KANK1, PCSK7, ILK, MEGF6, ATP10A, PDGFA, SACS-AS1, POGLUT3, MIR100HG, SELENOM, COL8A1, C12orf75, SDK1, SMAD7, PTGIR, ANO1, SH3RF3,
TGFB1I1, SAMMSON, GRK5, RAB23, TRABD2B, ACAN, CRTAP, SYDE1, MBNL1, CALD1, LOXL1, LINC01611, GPR20, JAM3, ADAMTS9-AS2, TSPAN2, TNFSF12, INAFM2, PRDM11, PRSS23, RTL8B, ERG, ITGB3, CACTIN-AS1, IGFBP2,
NBEAL1, MYL9, LPP, PCDHB12, CMKLR1, ITGBL1, CYB5R3, ROCK1, ROR1, NHS, HDX, PDLIM7, LINC01450, RAB34, MRGPRF-AS1, HECTD2, CC2D2A, PLXDC2, LINC02544, ALDH1B1, LINC01099, RPS6KA6, CCDC107, AOC3, SLC16A4,
ITGA9, SNX18, TPM2, ITGA3, HEPH, ESYT2, FOXD2-AS1, GPC6, THSD7B, PCDHB8, CRTC3, ACTN4, FERMT2, KLHL42, RCAN2, TIMP2, FTX, ACTB, TMSB15B, COL4A2, SUN2, LINC01278, EMILIN1, ARHGEF39, NPR2,
FAT4, TINAGL1, ADARB1, PPP1R12B, FBXL22, ENAH, FAM180A, C11orf96, THBS2, FGF14, ACTA2-AS1, VGLL4, TES, DUSP19, AKT3, VCL, KCNMB1, FN1, HRCT1, ADRA1D, TASP1, RBPMS, ZNF704, CA5B, MIB1
